positive regulation of pinocytosis
Homo sapiens, miEAA, miRPathDB GO Biological process mature

microRNAs (3):
hsa-miR-96-5p, hsa-miR-193a-3p, hsa-miR-1-3p
